cytidine transport
Escherichia coli K-12, Gene Ontology annotations

The directed movement of cytidine, cytosine riboside, into, out of or within a cell, or between cells, by means of some agent such as a transporter or pore.

Identifier: GO:0015861
Parent terms: is a pyrimidine nucleoside transport
Aspect: biological process
Evidence codes: IEA electronic annotation

Genes annotated directly: involved in, IEA (4):
yegT, nupC, nupG, xapB
